# microtubule plus-end binding (GO:0051010)

Organism: Caenorhabditis elegans
Source: WormEnrichr library GO Molecular Function AutoRIF
Set type: genes linked to the term through PubMed papers that mention both

Genes (10):
- apl-1 (Amyloid-beta-like protein)
- bicd-1 (Protein bicaudal D homolog)
- cls-2 (Protein CLASP-2;TOG domain-containing protein)
- cls-3 (Protein CLASP-3)
- dhc-1 (Dynein heavy chain, cytoplasmic)
- dli-1 (Dynein light intermediate chain)
- unc-116 (Kinesin heavy chain)
- unc-16 (JNK-interacting protein)
- unc-5 (Netrin receptor unc-5)
- unc-53 (Adapter protein unc-53;Calponin-homology (CH) domain-containing protein)
